Transcription factor: ZNF792 (zinc finger protein 792)
Species: Homo sapiens
Database: ChEA3 tissue library, colon
Content: genes co-expressed with the factor in samples of this tissue

Co-expressed genes (300):
RBBP9, EXOC2, CCNY, RBMX2, ESYT1, STX6, STIMATE, CTA-313A17.3, NOX4, RFC1, TBC1D4, EXOC6, ERCC6L2, EXOC5, DNM1L, SMYD2, TPR, NUP205, BLTP2, NUP133, USP25, EPHB4, XRN2, NAP1L1P1, RNGTT,
TNPO1, NEK4, BAG5, TM7SF3, TGFBRAP1, ZBTB41, KIAA1143, EIF2AK4, PIK3CA, TYW1, NFXL1, HIP1, CAMSAP2, NEDD1, RANBP2, EEF1A1, HECTD1, RP11-101E3.5, FAM20B, NBAS, LMBR1, TOP2B, NANOS3, RYK, ROM1,
NCKAP1, VPS41, RASA1, MIS18BP1, UBA6, TMEM123, PDS5A, H2BP2, ADO, RNF6, XXYLT1, SND1, ADSS2, ZNF12, STAG1, RAB3GAP2, CTDSPL, PLEKHA8, ZFYVE9, TTLL11, ESYT2, RP11-432N13.2, YEATS2, MAPK1, TXNRD3,
TNPO3, DDX50, IPO9, ASPM, TMEM267, GTF2I, CFAP97, UTP20, KLHL11, DENND11, PIR, STT3B, HSPA13, DOCK9, CAPRIN1, KPNA6, AGGF1, MTMR12, TEX22, UBE3C, ATF6, VEZT, AL109923.1, PLEKHA3P1, USP13,
GALNT11, TMX2P1, ZNF416, BCR, NUCKS1, MLH3, CEP350, MKLN1, SPATA7, TAF5L, FEM1B, ETAA1, BIVM-ERCC5, TPP2, RPL7A, BCLAF1, CH17-385C13.2, RPL4, RBAK, NXN, GZF1, TOPBP1, ZNF770, ZNF625-ZNF20, POGK,
PIP4K2B, TRIM35, CENPF, ABCB10, CKAP2, THSD1, ANKIB1, CPD, ZNF182, DHX40, ADCY3, KIF11, EPRS1, SPTLC2, WDR36, EIF1AX, SKIC3, ZNF227, NUDCD3, CKAP5, HMGN2P3, KNL1, NIN, CENPCP1, EIF3FP3,
DEK, WASHC4, ABCA3, ANAPC1, NSD1, CENPE, ZNF443, FAM185BP, GLCE, ZNF670, EIF2A, RP11-3J10.7, GPR180, FDX1P1, SMARCAD1, RC3H2, DLX3, TMEM245, RPL12, CUL4A, AOC4P, MED23, SMC3, FAM178B, RIMKLBP1,
CSE1L, RPS6, PALB2, ZNF436, EIF4B, SMCO3, BMAL2, BLOC1S5, BTF3L4P2, CAMK1, TCF20, RABEP1, ZNF146, USP1, LSM11, CCNG1, CUL1, RP11-134E15.2, OPA1, MAP3K7, PCDHA6, IARS2, RCBTB1, EN1, GTF3C3,
ANO6, LL0XNC01-221F2.2, IPO7, ICE1, DLGAP5, ZNF746, RPS8, UBA2, FBXO28, POT1, ZZZ3, RPL13A, TOMM70, THNSL1, KDM5A, SOX7, DDO, DCLRE1A, RP11-108F13.2, CLUL1, SAMTOR, BAZ1B, LRRC37A16P, FMO9P, TPO,
USP32, KIF20B, CEP19, TOPORS, TASOR, WDHD1, ARPP19, EIF2S3, VMA21, BLOC1S5-TXNDC5, MTMR6, DCAF17, FMNL2, CYP2A7, MARCHF7, FZD6, THAP12, RP11-423H2.1, BRD7, MTPN, KCTD20, FRG1FP, CHD8, ARL5A, ASCC3,
IMPACT, TMEM43, ZMYM1, NCAPD3, POLA1, H4C2, UBE3A, SARS1, JKAMP, VANGL1, SRPK2, H3C1, UBR1, AL589743.1, ZFX, H2BC9, SUGT1P2, NRTN, SLC30A6, AQR, SETD3, ZNF628, TCFL5, SNX25, ARHGEF12,
AHCTF1, FBXO47, ZNRF3, RIF1, TRIM23, MSH2, TBX1, ZNF236, H1-2, YAP1, LBR, ZDHHC17, SLFN12, PAFAH1B2, ADAM10, ZBTB14, FAM217B, AC011290.5, HAUS6, PKP4, CEP192, RBM12, CDCA7L, EIF3D, AC125232.1
